Transcription factor: ONECUT3 (one cut homeobox 3)
Species: Homo sapiens
Database: ChEA3 tissue library, heart
Content: genes co-expressed with the factor in samples of this tissue

Co-expressed genes (300):
CYP4F8, SULT1B1, PCDHA4, GOLGA6L22, OR11A1, KIR3DX1, RP11-99A14.1, MKRN5P, UTRN, RP11-169L17.3, RALGAPA2, TMEM213, AC003080.4, CCDC144A, PPIAL4G, ZNF26, RLIMP1, NR5A2, SAG, LRRTM2, KCNJ6, PDE6A, STK3, NDUFA9P1, ZKSCAN3,
SMG1P3, AGO3, HLA-V, ATAD2B, HNRNPA1P54, KLRD1, TMEM212, RP4-814D15.1, CCDC27, AC092881.1, XKR9, GLRA1, HMGB3P9, CIMIP5, TAS2R31, RP11-16E23.4, CCL22, USP8, HOXB13, TCF4, EEF1A1P3, CCDC122, MYCBP2, HELB, RP11-15J10.8,
ASB3, ZBED6, SMG1P1, ARFGEF1, POU5F2, PHC3, RP11-775J23.2, LINC02898, GJA1P1, AL023806.1, MTCO1P25, ANKRD36C, INSYN2A, HTN3, CTCFL, CHD2, ZNF430, CYB5R5, C8orf44, CSMD3, C6orf163, RP11-445J14.1, SPATA6L, RP11-631M21.7, AKR1B15,
MBD5, FLJ42102, RNF138P1, MRPS17P1, SMG1P5, SLC60A2, UBE2CP1, BCL2L14, ATP5MGL, MTND4P30, BDP1, RP11-648O15.1, MACF1, BIRC6, HOOK3, TNRC18P1, ATP1B1P1, ADGRD2, MOBP, RP11-211A18.2, KCNG4, RP11-280O24.3, AK3P5, NKTR, RP5-1198O20.5,
RP11-454F8.2, KANSL1, RP11-203I2.2, HINFP, TMEM14EP, ZNF562, RAPGEF6, AP005901.1, HECTD1, SLC52A1, ZNF483, NPFFR1, ALG9, ANKRD36, RANBP2, TBC1D27P, NCMAP, TNRC6B, CDKAL1, C8orf34, GDAP2, RP1-76C18.1, TRMT10B, TCEANC2, RP11-147I3.1,
CCDC144BP, GPR18, PGBD2, RP11-157L3.11, AC005042.2, RP11-47I22.4, ZSCAN30, OR7E94P, RP11-536C10.3, CACUL1, AC073065.3, AC007256.5, PATE2, RP11-578F21.1, REV3L, KYNU, SETX, RP11-2H8.4, RGR, GPR137C, KMT2E, VPS26BP1, DDX18P5, WDFY3, RP11-767L7.2,
LINC02210, AC012066.1, OMG, MYT1L, AKAP9, GABRA1, CA5A, AC073333.1, OPHN1, ZNF268, GPALPP1, SCD5, PPP5D1P, UBE2V1P1, VPS13B, CEP350, ANKRD17, AC005086.3, CTD-2179L22.1, ERVW-1, MOGAT3, RP4-814D15.2, AC010886.2, RP11-791G16.2, CCNH,
PLCB1, RP11-583F2.1, UBR5, GIGYF2, GYG2P1, HERC1, ZNF445, FAM221A, RP11-460N11.2, TAF9BP1, E2F3P2, NPM1P37, SMAD2, SLC3A1, UBN2, SRBD1, ARID4B, AHCTF1, GS1-115G20.2, TBC1D8B, CRX, ZNF507, RP11-9J18.1, VPS13C, RP11-342F17.1,
CEP43, AC013474.4, THSD7A, CCDC30, YTHDC2, AC012513.4, FOXO1, MYO9A, OR7D2, SRD5A1, MUC15, ZNF3, C4BPB, GLIPR1L2, MPV17L, SHISA9, RP11-123C21.2, TAS2R20, METTL25, METTL8, TMCC3, TAS2R18P, ZNF451, MAPK6P3, SENP7,
TMEM33, AC096921.2, GK5, OLA1P1, MDM4, HSPA8P19, RP11-829H16.5, UBXN7, SCAF8, KMT2C, CTB-159G17.4, ZBTB8B, RP11-229P13.2, OTULIN, YBX1P3, RNF222, FCAR, MITD1, WHAMMP2, CNOT6L, CLDN20, RP11-106E7.1, RP11-709A23.2, RSF1, ZNF426,
ZNF407, SULT1C2, ZBTB8A, RP11-289A15.1, TMEM154, MEGF11, ICE2, MC2R, AC007790.4, ASH1L, HMGB3P14, ZNF841, ACP7, TUT4, ZBTB25, EPPIN, CFAP54, CLN5, RBMS3, ATRX, FGD4, SPIB, VSIG1, C3orf49, LRRC57,
GAPDHP39, RUFY3, CLNK, RAB11FIP1P1, NIPBL, FCF1P7, PIK3C3, ITK, ANKLE1, PPIAP19, MEFV, TAS2R30, RP11-437B10.1, HMGB1P39, ZC3H11D, CBX5P1, GFOD2, INVS, RBM28, MTRFR, KIN, PDS5B, TAMM41, DST, ZNF90P1
